Organism: Homo sapiens
Source: Harmonizome dataset HMDB Metabolites of Enzymes
Set type: metabolite
Association: protein-metabolite associations by manual literature curation
Measurement: association by literature curation

Genes (120):
AGK, AKAP13, ARAF, ARHGAP29, ARHGAP45, ARHGEF2, ARHGEF28, AWAT1, AWAT2, BRAF, CDC42BPA, CDC42BPB, CDC42BPG, CDIPT, CDS1, CDS2, CEL, CHN1, CHN2, CHPT1, CIT, DAGLA, DAGLB, DEF8, DGAT1,
DGAT2, DGAT2L6, DGKA, DGKB, DGKD, DGKE, DGKG, DGKH, DGKI, DGKK, DGKQ, DGKZ, GAL3ST1, GMIP, KSR1, KSR2, LIPC, LIPE, LIPF, LIPG, LPL, MOGAT1, MOGAT2, MOGAT3, MYO9A,
MYO9B, PCYT1A, PDZD8, PGS1, PITPNM1, PLCB1, PLCB2, PLCB3, PLCB4, PLCD1, PLCD3, PLCD4, PLCE1, PLCG1, PLCG2, PLCH1, PLCH2, PLCZ1, PLEKHM1, PLEKHM1P1, PLEKHM3, PLPP1, PLPP2, PLPP3, PNLIP,
PNLIPRP1, PNLIPRP2, PNLIPRP3, PNPLA2, PNPLA3, PNPLA4, PRKCA, PRKCB, PRKCD, PRKCE, PRKCG, PRKCH, PRKCI, PRKCQ, PRKCZ, PRKD1, PRKD2, PRKD3, RACGAP1, RAF1, RAPGEF2, RASGRP1, RASGRP2, RASGRP3, RASGRP4,
RASSF1, RASSF5, ROCK1, ROCK2, SGMS1, SGMS2, SNTG1, STAC, STAC2, STAC3, TNS2, TRPC3, TRPC6, TRPC7, UNC13A, UNC13B, UNC13C, VAV1, VAV2, VAV3

Gene list: DG(20:2(11Z,14Z)/18:3(9Z,12Z,15Z)/0:0)
Link: http://www.hmdb.ca/metabolites/HMDB07424
